# Infectious Otitis Media

Organism: Homo sapiens
Source: Enrichr library DisGeNET
Set type: genes associated with a disease
Resource: https://www.disgenet.org

Genes (44):
ATN1, C7, CAPN14, CCL2, CCR2, CD14, CFAP97, COPD, DEFB4A, DEFB4B, DHRS2, DUSP1, FLVCR1, GALNT14, HPX, IL1B, IL5, IL6, LGALS9, LIMK1, MBL2, MBL3P, MCPH1, MT1JP, MUC5AC,
NCAPG2, NISCH, PAX9, PLS1, POLD4, POLE4, PYCARD, RPL38, SERPINE1, SH3PXD2B, SLC11A1, SLC25A21, SOSTDC1, STS, TLR2, TLR4, TLR9, TNF, TRAP
